# TG(20:3n6/18:1(9Z)/22:4(7Z,10Z,13Z,16Z))

Organism: Homo sapiens
Source: Harmonizome dataset HMDB Metabolites of Enzymes
Set type: metabolite
Association: protein-metabolite associations by manual literature curation
Measurement: association by literature curation

Genes (34):
- CPT2 (carnitine palmitoyltransferase 2)
- P4HB (prolyl 4-hydroxylase subunit beta)
- LIPC (lipase C, hepatic type)
- APOB (apolipoprotein B)
- MGLL (monoglyceride lipase)
- PNPLA3 (patatin like domain 3, 1-acylglycerol-3-phosphate O-acyltransferase)
- LPL (lipoprotein lipase)
- MOGAT1 (monoacylglycerol O-acyltransferase 1)
- PNLIPRP2 (pancreatic lipase related protein 2 (gene/pseudogene))
- LIPG (lipase G, endothelial type)
- MTTP (microsomal triglyceride transfer protein)
- APOE (apolipoprotein E)
- APOA4 (apolipoprotein A4)
- LIPE (lipase E, hormone sensitive type)
- PLB1 (phospholipase B1)
- APOA1 (apolipoprotein A1)
- PNLIP (pancreatic lipase)
- PNPLA4 (patatin like domain 4, phospholipase and triacylglycerol lipase)
- CPT1B (carnitine palmitoyltransferase 1B)
- CEL (carboxyl ester lipase)
- DGAT1 (diacylglycerol O-acyltransferase 1)
- PNLIPRP1 (pancreatic lipase related protein 1)
- DGAT2 (diacylglycerol O-acyltransferase 2)
- MOGAT2 (monoacylglycerol O-acyltransferase 2)
- CES1 (carboxylesterase 1)
- SLC27A1 (solute carrier family 27 member 1)
- CETP (cholesteryl ester transfer protein)
- APOC3 (apolipoprotein C3)
- APOA5 (apolipoprotein A5)
- CPT1A (carnitine palmitoyltransferase 1A)
- LIPA (lipase A, lysosomal acid type)
- LIPF (lipase F, gastric type)
- CD36 (CD36 molecule (CD36 blood group))
- MOGAT3 (monoacylglycerol O-acyltransferase 3)

Link: http://www.hmdb.ca/metabolites/HMDB53776
